Organism: Mus musculus
Source: miEAA, GO Annotations indirect mature

microRNAs (79):
- mmu-miR-467g
- mmu-miR-3087-3p
- mmu-miR-466f-5p
- mmu-miR-200b-3p
- mmu-miR-302a-3p
- mmu-miR-467f
- mmu-miR-466e-3p
- mmu-miR-5101
- mmu-miR-539-3p
- mmu-miR-466q
- mmu-miR-378a-3p
- mmu-miR-9-5p
- mmu-miR-200c-3p
- mmu-miR-704
- mmu-miR-302d-3p
- mmu-miR-672-3p
- mmu-miR-200a-3p
- mmu-miR-429-3p
- mmu-miR-434-3p
- mmu-miR-181a-5p
- mmu-miR-690
- mmu-miR-294-3p
- mmu-miR-669c-3p
- mmu-miR-3470a
- mmu-miR-149-5p
- mmu-miR-362-3p
- mmu-miR-669f-3p
- mmu-miR-680
- mmu-miR-185-5p
- mmu-miR-376b-3p
- mmu-miR-335-3p
- mmu-miR-377-3p
- mmu-miR-17-5p
- mmu-miR-374b-5p
- mmu-miR-466d-3p
- mmu-miR-466a-3p
- mmu-miR-203-5p
- mmu-miR-297b-3p
- mmu-miR-155-5p
- mmu-miR-7b-5p
- mmu-miR-1197-3p
- mmu-miR-5127
- mmu-miR-344d-3p
- mmu-miR-381-3p
- mmu-miR-369-3p
- mmu-miR-3100-3p
- mmu-miR-410-3p
- mmu-miR-15a-5p
- mmu-miR-3110-5p
- mmu-miR-204-5p
- mmu-miR-542-3p
- mmu-miR-362-5p
- mmu-miR-669m-3p
- mmu-miR-125b-5p
- mmu-miR-3071-5p
- mmu-miR-1971
- mmu-miR-19b-3p
- mmu-miR-24-3p
- mmu-miR-338-5p
- mmu-miR-291a-3p
- mmu-miR-105
- mmu-miR-466f-3p
- mmu-miR-297a-5p
- mmu-miR-344e-3p
- mmu-miR-1224-5p
- mmu-miR-136-5p
- mmu-miR-1981-5p
- mmu-miR-3112-5p
- mmu-miR-302b-3p
- mmu-miR-5125
- mmu-miR-150-5p
- mmu-miR-342-3p
- mmu-miR-324-3p
- mmu-miR-295-3p
- mmu-miR-329-3p
- mmu-miR-3470b
- mmu-miR-1896
- mmu-miR-466n-3p
- mmu-miR-340-5p

microRNA set: positive regulation of telomere maintenance via telomerase (GO:0032212)
